Organism: Homo sapiens
Source: Rat Genome Database disease ontology annotations
Evidence codes: IAGP association of genotype and phenotype

Genes annotated directly (1):
- RBP4 (retinol binding protein 4): IAGP from ClinVar; IAGP from OMIM

Disease: Retinal Dystrophy, Iris Coloboma, and Comedogenic Acne Syndrome
Identifier: DOID:9002470
Synonyms: RDCCAS
Parent terms: is a coloboma; is a syndrome; is a acne; is a fundus dystrophy
